GO term: tRNA 5'-end processing
Species: Drosophila melanogaster
Database: Gene Ontology annotations
Description: The process in which the 5' end of a pre-tRNA molecule is converted to that of a mature tRNA.
Identifier: GO:0099116
Synonyms: tRNA 5' processing
Parent terms: is a RNA 5'-end processing; is a tRNA processing
Child terms with annotated genes: tRNA 5'-leader removal (10); mitochondrial tRNA 5'-end processing (3)
Aspect: biological process
Evidence codes: IBA biological aspect of ancestor; IDA direct assay

Genes annotated directly (2):
- THG (tRNA-histidine guanylyltransferase): involved in, IBA
- RNaseP:RNA (Ribonuclease P RNA): involved in, IDA PMID:25569672

Further genes annotated to more specific terms (12):
- mldr (mulder)
- Pop1 (POP1 ribonuclease P/MRP subunit)
- Pop4 (POP4 ribonuclease P/MRP subunit)
- Pop5 (POP5 ribonuclease P/MRP subunit)
- Rpp14a (Ribonuclease P/MRP subunit p14 a)
- Rpp14b (Ribonuclease P/MRP subunit p14 b)
- Rpp20 (Ribonuclease P protein subunit p20)
- Rpp21 (Ribonuclease P/MRP subunit p21)
- Rpp25 (Ribonuclease P/MRP subunit p25)
- Rpp30 (RNaseP protein p30)
- rswl (roswell)
- scu (scully)
